# histone H3K14 acetyltransferase activity

Organism: Homo sapiens
Source: Harmonizome dataset GO Molecular Function Annotations 2025
Set type: molecular function
Association: gene-molecular function associations from curated gene annotations
Measurement: association by literature curation

Genes (10):
- BRD1 (bromodomain containing 1)
- BRPF3 (bromodomain and PHD finger containing 3)
- GTF3C4 (general transcription factor IIIC subunit 4)
- ING4 (inhibitor of growth family member 4)
- JADE1 (jade family PHD finger 1)
- JADE2 (jade family PHD finger 2)
- KAT6A (lysine acetyltransferase 6A)
- KAT6B (lysine acetyltransferase 6B)
- KAT7 (lysine acetyltransferase 7)
- MEAF6 (MYST/Esa1 associated factor 6)

Link: http://amigo.geneontology.org/amigo/term/GO:0036408
